NONHSAG001410
Homo sapiens, miEAA, NPInter mature

microRNAs (13):
- hsa-miR-16-1-3p
- hsa-miR-199b-5p
- hsa-miR-424-5p
- hsa-miR-195-3p
- hsa-miR-7-2-3p
- hsa-miR-143-3p
- hsa-miR-497-3p
- hsa-miR-15b-5p
- hsa-miR-6088
- hsa-miR-665
- hsa-miR-4770
- hsa-miR-199a-5p
- hsa-miR-133b
